Organism: Rattus norvegicus
Source: miEAA, GO Annotations indirect mature

microRNAs (1):
rno-miR-139-5p

microRNA set: establishment of planar polarity of embryonic epithelium (GO:0042249)
